Organism: Homo sapiens
Source: MSigDB 2026.2.Hs, GO biological process

Members (171):
ACE2, ACSL1, ACSL5, ACTN4, ADCYAP1R1, ADIPOQ, AKAP5, AKAP6, AKAP7, AKT1, AKT2, AMIGO1, ANK2, ANO6, APLNR, APPL1, ARL6IP1, ARPP19, ASPH, ATP1B1, ATP1B2, ATP1B3, ATP2A1, ATPSCKMT, AZIN1,
AZIN2, BDKRB1, BRAF, C1QTNF12, C2CD5, C3, CA2, CACNB2, CACNB3, CAPN10, CAPN3, CASQ1, CAV1, CD19, CD4, CEMIP, CHP1, CLIP3, CLTCL1, CLTRN, CRACR2A, CREBL2, CTSS, CX3CL1, CXCL10,
CXCL11, CXCL9, CXCR3, DRD1, EDN1, EDNRA, ERFE, F2, F2R, F2RL3, FGF13, FGF19, FGF21, FHL1, FLNA, FXYD1, FXYD2, FXYD3, FXYD4, FXYD5, FXYD6, FXYD6P3, FXYD7, G6PD, GH1,
GPER1, GRIN1, GRM6, GSTO1, HEPH, IFNG, IGF1, IL13, INS, INSR, IRS1, IRS2, ITGB1, ITLN1, KCNC1, KCNC2, KCNE1, KCNE5, KCNH2, KCNIP2, KCNJ2, KCNN4, KCNQ1, LACRT, LCN2,
LRRC26, LRRC38, LRRC52, LRRC55, MIR1-1, MIR21, MIR210, MIR223, MS4A1, NFE2L2, NIPSNAP2, NOS1, NOS1AP, NPPA, NPSR1, NR4A3, NTSR1, OCLN, OPN3, OPRK1, OSBPL8, P2RX1, P2RX2, P2RX3, P2RX4,
P2RX5, P2RX7, P2RY6, PDPK1, PIK3R1, PIM1, PLA2G1B, PLCG1, POU4F2, PPP3CA, PPP3CB, PPP3CC, PPP3R1, PPP3R2, PRKCI, PTH, PTPN11, PTPRM, RAP1A, RHOQ, SCN1B, SLC17A8, SLC26A6, SLC34A1, SLC7A5,
SNCA, SORBS1, SRI, STAC, STAC2, STAC3, STIM1, STIM2, STIMATE, STK39, TCAF1, TESC, THY1, TOR2A, TRPC1, TRPC3, TRPC6, WNK2, WNK3, XCL1, ZDHHC7

Gene set: GOBP_POSITIVE_REGULATION_OF_TRANSMEMBRANE_TRANSPORT
positive regulation of transmembrane transport
Exact source: GO:0034764
